Organism: Rattus norvegicus
Source: Alliance of Genome Resources disease annotations
Evidence codes: IEA electronic annotation; IMP mutant phenotype

Associated genes (4):
- mt-Atp6 (ATP synthase 6, mitochondrial): implicated via orthology, IEA based on ATP6 (Sce)
- Mapk1 (mitogen activated protein kinase 1): marker via orthology, IEA based on MAPK1 (Hsa)
- Mir21 (microRNA 21): implicated, IMP PMID:20956945
- Cdh16 (cadherin 16): marker via orthology, IEA based on CDH16 (Hsa)

Further genes annotated to more specific terms (52):
Atm, Atp6v0c, Braf, Brd4, Camk2n1, Cat, Cbx7, Ccnd1, Cd34, Cd93, Cdh1, Cdh5, Ctnnb1, Emcn, Flt1, Flt4, Foxe1, Habp2, Hras, Hrasl1, Kdr, Kmt2d, Lef1, Minpp1, Mir181b1,
Mir221, Mir222, Myc, Mycbp2, Ndufa13, Ndufa13-ps1, Nkx2-1, Nras, Plau, Prkar1a, Prlr, Psmb9, Pten, Ptprb, Rap1gap, Ret, Robo4, Rrs1, Runx3, Rxrg, Srgap1, Thrb, Timm44, Tp53, Tpm3,
Wdr3, Xrcc1

Disease: thyroid cancer
An endocrine gland cancer located in the thyroid gland located in the neck below the thyroid cartilage.
Identifier: DOID:1781
Synonyms: cancer of the thyroid; cancer of thyroid; malignant neoplasm of thyroid gland; malignant tumour of thyroid gland; thyroid cancers; thyroid gland cancer
Parent terms: is a endocrine gland cancer; is a Thyroid Neoplasms
Child terms with annotated genes: thyroid gland carcinoma (53)
